Galloway-Mowat syndrome 4
Caenorhabditis elegans, Alliance of Genome Resources disease annotations

A Galloway-Mowat syndrome that has material basis in homozygous or compound heterozygous mutation in the TP53RK gene on chromosome 20q13.

Identifier: DOID:0080246
Synonyms: GAMOS4; TP53RK-RELATED CONDITION
Parent terms: is a autosomal recessive disease; is a Galloway-Mowat syndrome
Evidence codes: IEA electronic annotation

Associated genes (1):
- F52C12.6 (Protein kinase domain-containing protein;non-specific serine/threonine protein kinase): implicated via orthology, IEA based on TP53RK (Hsa)
